Organism: Mus musculus
Source: miEAA, miRTarBase mature

microRNAs (16):
mmu-miR-295-5p, mmu-miR-329-3p, mmu-miR-362-3p, mmu-miR-466d-5p, mmu-miR-466f-3p, mmu-miR-466i-5p, mmu-miR-466k, mmu-miR-466l-5p, mmu-miR-466n-5p, mmu-miR-466q, mmu-miR-467f, mmu-miR-505-3p, mmu-miR-592-5p, mmu-miR-669c-3p, mmu-miR-669n, mmu-miR-7213-3p

microRNA set: Tmem151b
